Organism: Homo sapiens
Source: Rat Genome Database disease ontology annotations
Evidence codes: EXP inferred from experiment; IAGP association of genotype and phenotype; IDA direct assay; IEP expression pattern; IMP mutant phenotype; ISO sequence orthology; ISS sequence or structural similarity

Genes annotated directly (23):
- ADAMTS13 (ADAM metallopeptidase with thrombospondin type 1 motif 13): IAGP from ClinVar PMID:19880749; IAGP from ClinVar PMID:28492532; IEP PMID:12640381
- BAAT (bile acid-CoA:amino acid N-acyltransferase): IAGP from ClinVar PMID:17182750
- C2 (complement C2): IAGP from ClinVar PMID:25741868
- C3 (complement C3): EXP from CTD; IAGP from ClinVar; IAGP from OMIM; 56 more
- C3AR1 (complement C3a receptor 1): IAGP from ClinVar
- CD46 (CD46 molecule): EXP from CTD PMID:14615110; IAGP from ClinVar; IAGP from ClinVar PMID:10751138; 74 more | severity, IAGP PMID:20595690 | susceptibility, IAGP from OMIM
- CFB (complement factor B): EXP from CTD PMID:17182750; IAGP from ClinVar; IAGP PMID:17182750; 6 more | susceptibility, IAGP from OMIM
- CFH (complement factor H): EXP from CTD PMID:14978182; IAGP from ClinVar; IAGP from OMIM; 132 more
- CFHR1 (complement factor H related 1): EXP from CTD; IAGP from OMIM; IAGP PMID:23243267; 1 more
- CFHR2 (complement factor H related 2): IAGP from ClinVar PMID:25741868
- CFHR3 (complement factor H related 3): EXP from CTD; IAGP from ClinVar PMID:25741868 | susceptibility, IAGP from OMIM
- CFHR5 (complement factor H related 5): IAGP from ClinVar; IAGP from ClinVar PMID:25741868
- CFI (complement factor I): EXP from CTD; IAGP from ClinVar; IAGP PMID:15173250; 10 more | susceptibility, IAGP from OMIM
- COL4A4 (collagen type IV alpha 4 chain): IAGP from ClinVar PMID:12631110
- COL4A5 (collagen type IV alpha 5 chain): IAGP from ClinVar PMID:11462238; IAGP from ClinVar PMID:12028435
- DGKE (diacylglycerol kinase epsilon): EXP from CTD PMID:23542698; IAGP from ClinVar PMID:23274426; IAGP from ClinVar PMID:23542698; 14 more
- LAMB2 (laminin subunit beta 2): IAGP from ClinVar PMID:25741868
- MYH9 (myosin heavy chain 9): IAGP from ClinVar PMID:24033266
- NPHP4 (nephrocystin 4): IAGP from ClinVar PMID:25741868
- PLA2R1 (phospholipase A2 receptor 1): IAGP from ClinVar PMID:25741868
- SMARCAL1 (SNF2 related chromatin remodeling annealing helicase 1): IAGP from ClinVar
- THBD (thrombomodulin): EXP from CTD PMID:19625716; IAGP from ClinVar; IAGP from ClinVar PMID:10627464; 6 more | severity, IAGP PMID:20595690 | susceptibility, IAGP from OMIM
- TMEM67 (transmembrane protein 67): IAGP from ClinVar PMID:25741868

Shown not to apply (1):
- THBD : no association, IAGP PMID:19625716

Further genes annotated to more specific terms (1):
- C1GALT1C1 (C1GALT1 specific chaperone 1)

Disease: atypical hemolytic-uremic syndrome
A complement deficiency that is characterized by mechanical hemolytic anemia, thrombocytopenia, and renal dysfunction.
Identifier: DOID:0080301
Synonyms: atypical hemolytic-uremic syndromes; FAMILIAL ATYPICAL HEMOLYTIC-UREMIC SYNDROME; Nonenteropathic HUS; Non Shiga Like Toxin Associated HUS; Non Stx Hus
Parent terms: is a hemolytic-uremic syndrome; is a complement deficiency
Child terms with annotated genes: HEMOLYTIC UREMIC SYNDROME, ATYPICAL, 8, WITH RHIZOMELIC SHORT STATURE (1)
